LS123
Homo sapiens, Enrichr library DepMap WG CRISPR Screens Sanger CellLines 2019

Set type: genes whose CRISPR knockout reduces the fitness of a cancer cell line
Resource: https://depmap.org/

Genes (89):
- CIAO2A (cytosolic iron-sulfur assembly component 2A)
- LRRC37A3 (leucine rich repeat containing 37 member A3)
- NUCB2 (nucleobindin 2)
- ZNF705A (zinc finger protein 705A)
- ACO2 (aconitase 2)
- SLC46A3 (solute carrier family 46 member 3)
- MGAT4A (alpha-1,3-mannosyl-glycoprotein 4-beta-N-acetylglucosaminyltransferase A)
- MAP2K5 (mitogen-activated protein kinase kinase 5)
- DCPH1 (damage control phosphatase 1)
- ANKRA2 (ankyrin repeat family A member 2)
- PLA2G10 (phospholipase A2 group X)
- RGS13 (regulator of G protein signaling 13)
- SYCP1 (synaptonemal complex protein 1)
- CCNB1 (cyclin B1)
- CIMAP3 (ciliary microtubule associated protein 3)
- CRIPT (CXXC repeat containing interactor of PDZ3 domain)
- CRIP3 (cysteine rich protein 3)
- HEMGN (hemogen)
- IQCB1 (IQ motif containing B1)
- LEKR1 (leucine, glutamate and lysine rich 1)
- UGT1A8 (UDP glucuronosyltransferase family 1 member A8)
- PSG2 (pregnancy specific beta-1-glycoprotein 2)
- ATP5MJ (ATP synthase membrane subunit j)
- MRPS5 (mitochondrial ribosomal protein S5)
- RAD9B (RAD9 checkpoint clamp component B)
- MAP2K4 (mitogen-activated protein kinase kinase 4)
- ANKMY2 (ankyrin repeat and MYND domain containing 2)
- STX5 (syntaxin 5)
- ERLN (endoregulin)
- ARPC3 (actin related protein 2/3 complex subunit 3)
- KRTAP5-7 (keratin associated protein 5-7)
- SCAP (SREBF chaperone)
- SELENOK (selenoprotein K)
- UCHL5 (ubiquitin C-terminal hydrolase L5)
- ERVV-2 (endogenous retrovirus group V member 2, envelope)
- MIX23 (mitochondrial matrix import factor 23)
- EIF2B1 (eukaryotic translation initiation factor 2B subunit alpha)
- DEFB129 (defensin beta 129)
- COX19 (cytochrome c oxidase assembly factor COX19)
- ERGIC2 (ERGIC and golgi 2)
- SNAP23 (synaptosome associated protein 23)
- USP46 (ubiquitin specific peptidase 46)
- LLPH (LLP homolog, long-term synaptic facilitation factor)
- BORA (BORA aurora kinase A activator)
- PHGR1 (proline, histidine and glycine rich 1)
- PPP3CB (protein phosphatase 3 catalytic subunit beta)
- NXF1 (nuclear RNA export factor 1)
- VPS4B (vacuolar protein sorting 4 homolog B)
- MAJIN (membrane anchored junction protein)
- PIGW (phosphatidylinositol glycan anchor biosynthesis class W)
- SETDB2 (SET domain bifurcated histone lysine methyltransferase 2)
- DAP (death associated protein)
- GSK3B (glycogen synthase kinase 3 beta)
- GYPE (glycophorin E (MNS blood group))
- ZNF90 (zinc finger protein 90)
- SLC25A40 (solute carrier family 25 member 40)
- GALK2 (galactokinase 2)
- SLITRK2 (SLIT and NTRK like family member 2)
- DNAJA1 (DnaJ heat shock protein family (Hsp40) member A1)
- GMNN (geminin DNA replication inhibitor)
- PSG6 (pregnancy specific beta-1-glycoprotein 6)
- DEFB4A (defensin beta 4A)
- SYT4 (synaptotagmin 4)
- FAM133B (family with sequence similarity 133 member B)
- WASF2 (WASP family member 2)
- VPS50 (VPS50 subunit of EARP/GARPII complex)
- DPM1 (dolichyl-phosphate mannosyltransferase subunit 1, catalytic)
- ZNF823 (zinc finger protein 823)
- TIMM23 (translocase of inner mitochondrial membrane 23)
- ZNF484 (zinc finger protein 484)
- SDHD (succinate dehydrogenase complex subunit D)
- NUCKS1 (nuclear casein kinase and cyclin dependent kinase substrate 1)
- IFNA4 (interferon alpha 4)
- RBM7 (RNA binding motif protein 7)
- MTNAP1 (mitochondrial nucleoid associated protein 1)
- EMC7 (ER membrane protein complex subunit 7)
- GFPT1 (glutamine--fructose-6-phosphate transaminase 1)
- ICE2 (interactor of little elongation complex ELL subunit 2)
- CEP126 (centrosomal protein 126)
- PSMC5 (proteasome 26S subunit, ATPase 5)
- S100G (S100 calcium binding protein G)
- KRTAP5-8 (keratin associated protein 5-8)
- TMEM42 (transmembrane protein 42)
- IER3IP1 (immediate early response 3 interacting protein 1)
- TAS2R46 (taste 2 receptor member 46)
- COIL (coilin)
- SNX6 (sorting nexin 6)
- MCPH1 (microcephalin 1)
- FERRY3 (FERRY endosomal RAB5 effector complex subunit 3)
